GO term: regulation of proteasomal ubiquitin-dependent protein catabolic process
Species: Candida albicans SC5314
Database: Gene Ontology annotations
Description: Any process that modulates the frequency, rate or extent of the breakdown of a protein or peptide by hydrolysis of its peptide bonds, initiated by the covalent attachment of ubiquitin, and mediated by the proteasome.
Identifier: GO:0032434
Parent terms: is a regulation of proteasomal protein catabolic process; is a regulation of ubiquitin-dependent protein catabolic process
Regulates: regulates proteasome-mediated ubiquitin-dependent protein catabolic process
Child terms with annotated genes: negative regulation of proteasomal ubiquitin-dependent protein catabolic process (4); positive regulation of proteasomal ubiquitin-dependent protein catabolic process (6); regulation of SCF-dependent proteasomal ubiquitin-dependent protein catabolic process (2); regulation of anaphase-promoting complex-dependent catabolic process (4)
Aspect: biological process
Evidence codes: IBA biological aspect of ancestor

Genes annotated directly (1):
- CAALFM_C505460CA (uncharacterized protein): involved in, IBA

Further genes annotated to more specific terms (9):
- CAALFM_C109610WA (uncharacterized protein)
- CAALFM_C109910CA (uncharacterized protein)
- CAALFM_C304870WA (uncharacterized protein)
- CAALFM_C400460CA (translocase)
- CDC20 (ubiquitin-protein transferase activating protein)
- CDC28 (cyclin-dependent serine/threonine-protein kinase)
- CDH1 (Cdh1p)
- OFD1 (oxidative DNA demethylase)
- TOR1 (phosphatidylinositol kinase-related protein kinase)
